Organism: Drosophila melanogaster
Source: Gene Ontology annotations
Aspect: molecular function
Evidence codes: IEA electronic annotation

Genes annotated directly (2):
- AlkB (AlkB): enables, IEA
- Tet (Ten-Eleven Translocation (TET) family protein): enables, IEA

GO term: DNA 5-methylcytosine dioxygenase activity
Catalysis of the reaction: 5-methylcytosine (5mC) in DNA + 2-oxoglutarate + O2 = 5-hydroxymethylcytosine (5hmC) in DNA + succinate + CO2. This reaction is the first step in the removal of cytosine methylated on position 5 in double-stranded DNA. This activity can iteratively oxidize 5hmC to 5-formylcytosine (5fC) and to 5-carboxylcytosine (5caC).
Identifier: GO:0070579
Parent terms: is a 2-oxoglutarate-dependent dioxygenase activity; is a catalytic activity, acting on DNA
